caveola
Xenopus tropicalis, Gene Ontology annotations

A membrane raft that forms small pit, depression, or invagination that communicates with the outside of a cell and extends inward, indenting the cytoplasm and the cell membrane. Examples include flask-shaped invaginations of the plasma membrane in adipocytes associated with caveolin proteins, and minute pits or incuppings of the cell membrane formed during pinocytosis. Caveolae may be pinched off to form free vesicles within the cytoplasm.

Identifier: GO:0005901
Synonyms: caveolae
Parent terms: is a plasma membrane raft
Child terms with annotated genes: flotillin complex (3)
Aspect: cellular component
Evidence codes: IBA biological aspect of ancestor; IEA electronic annotation; ISS sequence or structural similarity

Genes annotated directly (2):
- myof (myoferlin, gene 1): located in, ISS
- popdc1 (popeye domain cAMP effector 1): located in, ISS; IEA

Genes annotated directly: located in, IEA (11):
- adcy8 (adenylate cyclase 8 (brain))
- lipe (lipase, hormone-sensitive)
- entpd1 (ectonucleoside triphosphate diphosphohydrolase 1)
- htr2a (5-hydroxytryptamine (serotonin) receptor 2A, G protein-coupled)
- nos3 (nitric oxide synthase 3)
- fxyd1 (FXYD domain containing ion transport regulator 1)
- plpp1 (phospholipid phosphatase 1)
- adra1b (adrenoceptor alpha 1B)
- pacsin2 (protein kinase C and casein kinase substrate in neurons 2)
- XB5922676 (provisional ortholog of caveolin 3)
- adra1a (adrenoceptor alpha 1A)

Genes annotated directly: located in, IEA | is active in, IBA (9):
- cav1 (caveolin 1)
- cav2 (caveolin 2)
- cav3 (caveolin 3, gene 1)
- cav3.2 (caveolin 3, gene 2)
- cavin1 (caveolae associated protein 1)
- cavin2 (caveolae associated protein 2)
- cavin4 (caveolae associated protein 4)
- scarb1 (scavenger receptor class B member 1)
- XB5932841 (provisional ortholog of caveolin 2)

Genes annotated directly: is active in, IBA (5):
adtrp cd36 cd36l LOC100495442 lrp8

Further genes annotated to more specific terms (3):
flot1, flot2, LOC100490322
